# sphingolipid biosynthetic process (GO:0030148)

Organism: Drosophila melanogaster
Source: FlyEnrichr library GO Biological Process GeneRIF
Set type: genes linked to the term through PubMed papers that mention both

Genes (14):
- Gba1b (Glucocerebrosidase 1b)
- Mef2 (Myocyte enhancer factor 2)
- InR (Insulin-like receptor)
- Pdk1 (Phosphoinositide-dependent kinase 1)
- fh (frataxin)
- Spl (Splayed)
- Gba1a (Glucocerebrosidase 1a)
- Acsl (Acyl-CoA synthetase long-chain)
- Gal (beta galactosidase)
- Sirt2 (Sirtuin 2)
- 192347
- htl (heartless)
- bchs (blue cheese)
- Sap-r (Saposin-related)
